MP:0000955 abnormal spinal cord morphology
Mus musculus, Enrichr library MGI Mammalian Phenotype 2017

Set type: genes associated with a phenotype

Genes (73):
Abcd1 Acan Ar Cacna2d2 Canx Chn1 Clcn2 Crebbp Crybg1 Cxcr2 Disp1 Dock3 Dync2h1 Egr1 Egr2 Elfn1 Enpp1 Epha4 Eprs1 Fgfrl1 Fkbp8 Foxc1 Fuz Fzd3 Galc
Gdf11 Gli2 Glrb Gria1 Gria2 Hexb Hoxb13 Ift122 Ift172 Ift57 Igf1r Kcnj10 Kif14 Kif3a Kif3b Kif7 Lama2 Lats2 Lhx1 Manba Marchf7 Mmp24 Psap Myh10 Nog
Nova1 Olig2 Pax3 PCDHG Pcsk5 Pde4b Pex7 Pik3c2a Pikfyve Pip5k1c Pla2g6 Psen1 Rfx4 Scrib Smad5 Smo Sufu T Tor1a Unc5a Usp14 Wnt3a Zfp106
